# pyrimidine nucleotide-sugar transmembrane transporter activity

Organism: Canis lupus familiaris
Source: Gene Ontology annotations
Aspect: molecular function
Evidence codes: IEA electronic annotation

Enables the transfer of a pyrimidine nucleotide-sugar from one side of a membrane to the other. Pyrimidine nucleotide-sugars are pyrimidine nucleotides in glycosidic linkage with a monosaccharide or monosaccharide derivative.

Genes annotated directly: enables, IEA (6):
- SLC35A1 (solute carrier family 35 member A1)
- SLC35A2 (solute carrier family 35 member A2)
- SLC35A3 (solute carrier family 35 member A3)
- SLC35A4 (solute carrier family 35 member A4)
- SLC35A5 (solute carrier family 35 member A5)
- SLC35D1 (solute carrier family 35 member D1)

Further genes annotated to more specific terms (6):
SLC35B1, SLC35B4, SLC35D2, SLC35D3, SLC35D4, SLC35G6

Identifier: GO:0015165
Parent terms: is a nucleotide-sugar transmembrane transporter activity
Child terms with annotated genes: CMP-N-acetylneuraminate transmembrane transporter activity (1); UDP-galactose transmembrane transporter activity (3); UDP-glucose transmembrane transporter activity (2); UDP-glucuronate transmembrane transporter activity (2); UDP-N-acetylglucosamine transmembrane transporter activity (5); UDP-N-acetylgalactosamine transmembrane transporter activity (2); UDP-xylose transmembrane transporter activity (1)
